Organism: Macaca mulatta
Source: Gene Ontology annotations
Aspect: molecular function
Evidence codes: IBA biological aspect of ancestor; IEA electronic annotation

Genes annotated directly (8):
- BAG2 (BAG cochaperone 2): enables, IEA
- BAG1 (BAG cochaperone 1): enables, IBA; IEA
- HSPH1 (heat shock protein family H (Hsp110) member 1): enables, IEA; IBA
- GRPEL1 (GrpE like 1, mitochondrial): enables, IEA; IBA
- SIL1: enables, IEA; IBA
- GRPEL2 (GrpE like 2, mitochondrial): enables, IBA; IEA
- BAG3 (BAG cochaperone 3): enables, IBA; IEA
- PFN1 (profilin 1): enables, IEA

Genes annotated directly: enables, IBA (6):
BAG4, BAG5, HSPA4, HSPA4L, HSPBP1, HYOU1

GO term: adenyl-nucleotide exchange factor activity
Binds to and stimulates the hydrolysis and exchange of adenyl nucleotides by other proteins.
Identifier: GO:0000774
Parent terms: is a ATPase regulator activity
